# congenital nystagmus 6

Organism: Xenopus laevis
Source: Alliance of Genome Resources disease annotations
Evidence codes: IEA electronic annotation

A congenital nystagmus that has material basis in hemizygous of homoxygous mutation in the GPR143 gene on chromosome Xp22.2.

Associated genes (2):
- gpr143.L (G protein-coupled receptor 143 L homeolog): implicated via orthology, IEA based on GPR143 (Hsa)
- gpr143.S (G protein-coupled receptor 143 S homeolog): implicated via orthology, IEA based on GPR143 (Hsa)

Identifier: DOID:0111795
Synonyms: congenital nystagmus 6, X-linked; NYS6
Parent terms: is a congenital nystagmus
